Disease: Congenital defects
Species: Homo sapiens
Database: DisGeNET, all sources
UMLS: C0220810
Class: Congenital Abnormality

Score 0.1 to 0.3 (2):
MTHFR, NHLH1

Score below 0.1, mostly text-mined (124):
CHD7, MSX1, TBX1, NAT1, AGRP, ACE, GSTT1, ABCB1, PTBP1, TGFA, TP53, ARTN, RECQL4, PTBP2, SLC46A1, WIPF2, ACTB, ADH1B, ADH1C, ALDH2, RERE, AVP, AXL, BMP4, BMP7,
DST, CAT, RUNX1, CD59, CHAT, FOXN3, CNR1, CYP1A2, DGCR, EDN1, EPO, F5, FANCC, FGF10, FGFR2, FOLR1, FUT2, GATA4, GCH1, GH1, NR3C1, GSTM1, HBA1, HBB, MNX1,
HMGB1, HMGN1, HSPA1B, HSP90AA1, HTC2, IFNG, IGF1, MID1, MMP14, MSX2, MTHFD1, NHS, NOS2, NOS3, CNOT3, NOTCH1, PAPPA, PAX3, PBX1, PGD, PLEC, PLG, PON1, POU1F1, PRH1,
PRH2, PRL, PROC, PTCH1, PTK7, RPL5, RPS19, RPS20, S100A6, SHMT1, SIX3, SLC20A1, SLCO2A1, SOX2, TBX5, TBX6, TCN2, THPO, TRPV1, VWF, WT1, ZIC2, ZIC3, CUBN, ARHGAP29,
NTN1, ZEB2, HNRNPR, PPARGC1A, KCNQ1OT1, VAX1, CILK1, SMCHD1, NIPBL, MTHFD1L, NAAA, GLS2, SRPX2, CRBN, PDXP, TRPV4, SMOC1, SMOC2, STRA6, G6PC3, CHST14, GATA5, SYT9, SGO1
